# ear morphogenesis

Organism: Homo sapiens
Source: Harmonizome dataset GO Biological Process Annotations 2023
Set type: biological process
Association: gene-biological process associations from curated gene annotations
Measurement: association by literature curation

The process in which the anatomical structures of the ear are generated and organized. The ear is the sense organ in vertebrates that is specialized for the detection of sound, and the maintenance of balance. Includes the outer ear and middle ear, which collect and transmit sound waves; and the inner ear, which contains the organs of balance and (except in fish) hearing. Also includes the pinna, the visible part of the outer ear, present in some mammals. (Gene Ontology, GO_0042471)

Genes (25):
ZIC1, DCANP1, TBX1, GSC, TWIST1, OTOP1, PAX2, TFAP2A, OSR2, EPHB2, NIPBL, USH1C, MYO6, ATP6V1B1, SIX1, TMIE, TIFAB, NEUROG1, PAX8, NOG, HOXA1, FGFR2, CHD7, OXSR1, SOBP

Link: http://amigo.geneontology.org/amigo/term/GO_0042471
